GO term: positive regulation of excitatory synapse assembly
Species: Bos taurus
Database: Gene Ontology annotations
Description: Any process that activates or increases the frequency, rate or extent of excitatory synapse assembly.
Identifier: GO:1904891
Synonyms: positive regulation of excitatory synapse formation; up regulation of excitatory synapse assembly; up regulation of excitatory synapse formation; up-regulation of excitatory synapse assembly; up-regulation of excitatory synapse formation; upregulation of excitatory synapse assembly
Parent terms: is a positive regulation of synapse assembly; is a regulation of excitatory synapse assembly
Regulates: positively regulates excitatory synapse assembly
Aspect: biological process
Evidence codes: IEA electronic annotation; ISS sequence or structural similarity

Genes annotated directly (2):
- VSTM5 (V-set and transmembrane domain containing 5): involved in, IEA
- SEMA4A (semaphorin 4A): involved in, IEA; ISS
